# TG(18:1(11Z)/20:1(11Z)/20:4(8Z,11Z,14Z,17Z))

Organism: Homo sapiens
Source: Harmonizome dataset HMDB Metabolites of Enzymes
Set type: metabolite
Association: protein-metabolite associations by manual literature curation
Measurement: association by literature curation

Genes (34):
APOE, PLB1, DGAT2, LIPC, CPT1B, SLC27A1, APOA5, LIPA, LIPG, APOA1, CEL, CPT2, PNLIPRP1, MOGAT1, DGAT1, MOGAT2, MOGAT3, CD36, MTTP, CPT1A, PNLIPRP2, PNLIP, APOB, CETP, APOA4,
LIPF, PNPLA4, MGLL, LIPE, P4HB, LPL, PNPLA3, APOC3, CES1

Link: http://www.hmdb.ca/metabolites/HMDB49319
